Organism: Rattus norvegicus
Source: Gene Ontology annotations
Aspect: molecular function
Evidence codes: IEA electronic annotation; ISO sequence orthology

Genes annotated directly (2):
- Aen (apoptosis enhancing nuclease): enables, IEA; ISO
- Trex1: enables, IEA; ISO

Further genes annotated to more specific terms (30):
- Apex1 (apurinic/apyrimidinic endodeoxyribonuclease 1)
- Apex2 (apurinic/apyrimidinic endodeoxyribonuclease 2)
- Apex2l1 (APEX nuclease (apurinic/apyrimidinic endonuclease) 2-like 1)
- Dclre1a (DNA cross-link repair 1A)
- Dclre1b (DNA cross-link repair 1B)
- Dclre1c (DNA cross-link repair 1C)
- ENSRNOG00000063582
- ENSRNOG00000063954
- ENSRNOG00000064887
- Exd2
- Exo1
- Exo5
- Isg20
- Meiob (meiosis specific with OB-fold)
- Mgme1
- Mre11 (MRE11 double strand break repair nuclease)
- Nme1 (NME/NM23 nucleoside diphosphate kinase 1)
- Nme5 (NME/NM23 family member 5)
- Nme7 (NME/NM23 family member 7)
- Nme8 (NME/NM23 family member 8)
- Pld3 (phospholipase D family, member 3)
- Pld4 (phospholipase D family, member 4)
- Pold1 (DNA polymerase delta 1, catalytic subunit)
- Pole (DNA polymerase epsilon, catalytic subunit)
- Polg (DNA polymerase gamma, catalytic subunit)
- Rad9a (RAD9 checkpoint clamp component A)
- Rexo2
- Tatdn1 (TatD DNase domain containing 1)
- Tatdn3 (TatD DNase domain containing 3)
- Trex2

GO term: DNA exonuclease activity
Catalysis of the sequential cleavage of mononucleotides from a free 5' or 3' terminus of a DNA molecule.
Identifier: GO:0004529
Parent terms: is a exonuclease activity; is a DNA nuclease activity
Child terms with annotated genes: DNA exonuclease activity, producing 5'-phosphomonoesters (31)
